# positive regulation of toll-like receptor 7 signaling pathway

Organism: Sus scrofa
Source: Gene Ontology annotations
Aspect: biological process
Evidence codes: IEA electronic annotation; ISS sequence or structural similarity

Any process that activates or increases the frequency, rate, or extent of toll-like receptor 7 signaling pathway.

Genes annotated directly (1):
- RSAD2 (radical S-adenosyl methionine domain containing 2): involved in, IEA; ISS

Genes annotated directly: involved in, IEA (4):
DDX3X PTPN22 SLC15A4 TASL

Identifier: GO:0034157
Synonyms: positive regulation of TLR7 signaling pathway; positive regulation of toll-like receptor 7 signalling pathway
Parent terms: is a regulation of toll-like receptor 7 signaling pathway; is a positive regulation of pattern recognition receptor signaling pathway; is a positive regulation of intracellular signal transduction
Regulates: positively regulates toll-like receptor 7 signaling pathway
